Organism: Homo sapiens
Source: Rat Genome Database disease ontology annotations
Evidence codes: EXP inferred from experiment; IAGP association of genotype and phenotype; IEP expression pattern; IMP mutant phenotype; ISO sequence orthology; ISS sequence or structural similarity

Genes annotated directly (22):
- MAPT (microtubule associated protein tau): EXP from CTD PMID:10802785; IAGP from ClinVar; IAGP from ClinVar PMID:10076890; 35 more
- BACE2 (beta-secretase 2): IEP PMID:22074738
- TARDBP (TAR DNA binding protein): IAGP from ClinVar; IAGP from ClinVar PMID:18802454; ISS from MouseDO
- ARSA (arylsulfatase A): IAGP from ClinVar PMID:10477432
- NEFL (neurofilament light chain): IEP PMID:29391125
- SETX (senataxin): IAGP from ClinVar PMID:28492532
- LRRK2 (leucine rich repeat kinase 2): IAGP from ClinVar; IEP PMID:17639429
- TUBB4A (tubulin beta 4A class IVa): IAGP from ClinVar PMID:25741868
- CHCHD10 (coiled-coil-helix-coiled-coil-helix domain containing 10): IAGP from ClinVar PMID:24934289
- OPTN (optineurin): IAGP from ClinVar PMID:25741868; IAGP from ClinVar PMID:28492532
- CHMP2B (charged multivesicular body protein 2B): EXP from CTD PMID:16041373; IAGP PMID:16041373; IAGP PMID:19202337; 1 more
- PRKN (parkin RBR E3 ubiquitin protein ligase): disease progression, ISO PMID:18817929
- MARCHF4 (membrane associated ring-CH-type finger 4): IAGP from ClinVar PMID:29476165
- SLC20A2 (solute carrier family 20 member 2): IAGP from ClinVar PMID:23334463
- MOBP (myelin associated oligodendrocyte basic protein): disease progression, IAGP PMID:24994843
- TREM2 (triggering receptor expressed on myeloid cells 2): IAGP from ClinVar PMID:23582655; ISS from MouseDO
- HNRNPA2B1 (heterogeneous nuclear ribonucleoprotein A2/B1): IAGP from ClinVar PMID:23455423
- PSEN1 (presenilin 1): EXP from CTD PMID:11094121; IAGP from ClinVar PMID:10441572; IAGP from ClinVar PMID:10533070; 16 more
- VCP (valosin containing protein): ISS from MouseDO
- ERBB4 (erb-b2 receptor tyrosine kinase 4): IAGP from ClinVar PMID:28492532
- CSF1R (colony stimulating factor 1 receptor): IAGP from ClinVar PMID:25741868
- GRN (granulin precursor): EXP from CTD PMID:21454553; IAGP from ClinVar; IAGP from ClinVar PMID:16199547; 9 more

Genes annotated directly: IAGP from ClinVar (7):
CCNF, CHRNB4, CSDE1, GLT8D1, MEF2C, TM2D3, TNK1

Shown not to apply (2):
- CHMP2B : no association, IAGP PMID:16979267
- MAPT : no association, IAGP PMID:17386961

Further genes annotated to more specific terms (24):
ADAM10 ANXA11 ATF2 C9orf72 CREB1 CYLD EGF FOS FUS HNMT HNRNPA1 JAGN1 KIF5A MAP2K6 PRNP SNCA SNCB SPG7 SQSTM1 TBK1 TNF TTC3 TUBA4A UBQLN2

Disease: frontotemporal dementia
A dementia characterized by progressive neuronal loss predominantly involving the frontal and/or temporal lobes of the brain resulting in a gradual and progressive decline in behavior or language.
Identifier: DOID:9255
Synonyms: DDPAC; disinhibition dementia parkinsonism amyotrophy complex; Disinhibition Dementia Parkinsonism Amytrophy Complex; Familial Pick's Disease; Familial Pick Disease; FLDEM
Parent terms: is a basal ganglia disease; is a Frontotemporal Lobar Degeneration
Child terms with annotated genes: inclusion body myopathy with Paget disease of bone and frontotemporal dementia (6); frontotemporal dementia 1 (2); amyotrophic lateral sclerosis type 6 (1); amyotrophic lateral sclerosis type 15 (1); amyotrophic lateral sclerosis type 22 (1); frontotemporal dementia 2 (2); primary progressive aphasia (4); Pick's disease (10); Frontotemporal Dementia and/or Amyotrophic Lateral Sclerosis (13)
